Organism: Homo sapiens
Source: Gene Ontology annotations
Aspect: molecular function
Evidence codes: IBA biological aspect of ancestor; IDA direct assay; NAS non-traceable author statement

Genes annotated directly (3):
- EP300: enables, IDA (occurs in chromatin; has input CDKN1A) PMID:12609999; IDA PMID:27256286
- KAT2A: enables, IDA (occurs in ATAC complex) PMID:18838386; IBA
- MCM3AP (minichromosome maintenance complex component 3 associated protein): enables, IDA PMID:23652018

Genes annotated directly: enables, IBA (4):
KAT6A KAT2B KAT6B KAT7

Complexes and other annotated entities (8):
- HBO1-4.1 histone acetyltransferase complex: enables, IDA PMID:16387653
- HBO1-4.2 histone acetyltransferase complex: enables, IDA PMID:16387653
- HBO1-4.3 histone acetyltransferase complex: enables, IDA PMID:16387653
- HBO1-5.1 histone acetyltransferase complex: enables, IDA PMID:16387653
- HBO1-5.2 histone acetyltransferase complex: enables, IDA PMID:16387653
- HBO1-5.3 histone acetyltransferase complex: enables, IDA PMID:16387653
- SAGA complex, KAT2A variant: enables, NAS PMID:11564863
- TFTC histone acetylation complex: enables, IDA PMID:10373431

Further genes annotated to more specific terms (8):
BRD1, BRPF3, CREBBP, GTF3C4, ING4, JADE1, JADE2, MEAF6

GO term: histone H3 acetyltransferase activity
Catalysis of the reaction: acetyl-CoA + histone H3 = CoA + acetyl-histone H3.
Identifier: GO:0010484
Synonyms: H3 histone acetylase activity; H3 histone acetyltransferase activity
Parent terms: is a histone acetyltransferase activity
Child terms with annotated genes: histone H3K14 acetyltransferase activity (10); histone H3K9 acetyltransferase activity (2); histone H3K18 acetyltransferase activity (2); histone H3K23 acetyltransferase activity (1); histone H3K4 acetyltransferase activity (1); histone H3K27 acetyltransferase activity (2); histone H3K122 acetyltransferase activity (1)
